BTBD10 (Homo sapiens): relations recorded in curated interaction databases

BTBD10 interacts with ACIN1 (IntAct/HPRD) [PMID 16169070]; APEX1 (BioGRID) [PMID 28986522]; ARIH1 (BioGRID) [PMID 27565346]; BUB3 (IntAct/BioGRID) [PMID 26186194, 28514442, 33961781]; C9orf72 (IntAct) [PMID 29950492]; CDC37 (IntAct/BioGRID) [PMID 21900206]; COPS7A (IntAct/BioGRID) [PMID 26496610]; CUL3 (IntAct/BioGRID) [PMID 21145461, 21988832, 28514442, 33961781, 34591642, 34878901 and 1 more]; DLG5 (IntAct/BioGRID/HPRD) [PMID 16169070]; DUSP16 (BioGRID) [PMID 33961781]; FMR1 (IntAct) [PMID 31413325]; FOS (IntAct) [PMID 20195357]; HECTD1 (BioGRID) [PMID 29511261]; LAMA5 (IntAct/HPRD) [PMID 16169070]; MAPK3 (IntAct/BioGRID) [PMID 21900206]; PPP1CA (IntAct/BioGRID) [PMID 22321011]; PPP1CC (BioGRID) [PMID 23080069]; RYBP (IntAct/BioGRID) [PMID 34316702].